ribitol-5-phosphatase activity
Aspergillus nidulans FGSC A4, Gene Ontology annotations

Catalysis of the reaction: ribitol-5-phosphate + H20 = ribitol + phosphate.

Identifier: GO:0110130
Parent terms: is a phosphatase activity
Aspect: molecular function
Evidence codes: IBA biological aspect of ancestor

Genes annotated directly (1):
- ANIA_10429 (putative Phosphoserine phosphatase): enables, IBA
